Organism: Homo sapiens
Source: miEAA, GO Annotations indirect mature

microRNAs (121):
hsa-miR-122-5p hsa-miR-1225-3p hsa-miR-1233-3p hsa-miR-1247-3p hsa-miR-1267 hsa-miR-1285-5p hsa-miR-1296-5p hsa-miR-1297 hsa-miR-1304-3p hsa-miR-143-5p hsa-miR-144-3p hsa-miR-148b-5p hsa-miR-155-5p hsa-miR-16-1-3p hsa-miR-1827 hsa-miR-192-5p hsa-miR-193b-3p hsa-miR-1976 hsa-miR-203a-3p hsa-miR-20a-3p hsa-miR-215-5p hsa-miR-216a-5p hsa-miR-24-3p hsa-miR-2467-3p hsa-miR-26a-5p
hsa-miR-26b-5p hsa-miR-2909 hsa-miR-3120-5p hsa-miR-3135b hsa-miR-3136-5p hsa-miR-3160-3p hsa-miR-34b-3p hsa-miR-3606-3p hsa-miR-3613-3p hsa-miR-3614-5p hsa-miR-3652 hsa-miR-3658 hsa-miR-3664-3p hsa-miR-3664-5p hsa-miR-367-5p hsa-miR-3677-5p hsa-miR-371b-5p hsa-miR-373-5p hsa-miR-374a-5p hsa-miR-377-5p hsa-miR-4257 hsa-miR-4266 hsa-miR-4277 hsa-miR-4279 hsa-miR-4284
hsa-miR-4423-5p hsa-miR-4430 hsa-miR-4439 hsa-miR-4453 hsa-miR-4460 hsa-miR-4465 hsa-miR-4487 hsa-miR-4512 hsa-miR-4538 hsa-miR-455-3p hsa-miR-4639-3p hsa-miR-4683 hsa-miR-4695-5p hsa-miR-4711-3p hsa-miR-4722-3p hsa-miR-4722-5p hsa-miR-4727-3p hsa-miR-4762-5p hsa-miR-4768-3p hsa-miR-4779 hsa-miR-504-3p hsa-miR-510-5p hsa-miR-512-5p hsa-miR-513a-3p hsa-miR-513c-3p
hsa-miR-5186 hsa-miR-544a hsa-miR-5579-3p hsa-miR-558 hsa-miR-5680 hsa-miR-5693 hsa-miR-5698 hsa-miR-574-5p hsa-miR-584-3p hsa-miR-6086 hsa-miR-616-5p hsa-miR-6499-3p hsa-miR-6499-5p hsa-miR-6500-3p hsa-miR-6501-5p hsa-miR-6513-3p hsa-miR-6516-5p hsa-miR-665 hsa-miR-6727-3p hsa-miR-6747-3p hsa-miR-6750-3p hsa-miR-6781-5p hsa-miR-6791-3p hsa-miR-6794-3p hsa-miR-6807-5p
hsa-miR-6808-5p hsa-miR-6828-5p hsa-miR-6829-3p hsa-miR-6840-3p hsa-miR-6867-5p hsa-miR-6874-3p hsa-miR-6888-3p hsa-miR-6888-5p hsa-miR-6893-5p hsa-miR-6894-5p hsa-miR-6895-5p hsa-miR-7160-3p hsa-miR-744-3p hsa-miR-7856-5p hsa-miR-8062 hsa-miR-888-5p hsa-miR-892a hsa-miR-935 hsa-miR-940 hsa-miR-943 hsa-miR-99a-5p

microRNA set: recombinational interstrand cross-link repair (GO:0036298)
